Organism: Mus musculus
Source: TFLink, small-scale evidence

Targets (2):
- Ccnd1 (cyclin D1): chromatin immunoprecipitation assay, inferred by curator [GTRD, TRRUST]; PMID 12852854, 29087512, 19010785, 27924024
- Notch1 (notch 1): chromatin immunoprecipitation assay, inferred by curator [GTRD, TRRUST]; PMID 22110129, 29087512, 27924024, 21402699

Transcription factor: Jarid2 (jumonji and AT-rich interaction domain containing 2)
